Organism: Homo sapiens
Source: Harmonizome dataset Achilles Cell Line Gene Essentiality Profiles
Set type: cell line
Association: gene-cell line associations by sensitivity of cell line to gene knockdown
Measurement: relative cell proliferation

Increased fitness (273):
DDX4, PGLS, FKBP9, SNRPE, VPS28, KNDC1, PACSIN1, ELMO2, NUCKS1, PHB1, CPT1B, PHOX2A, EPS8, ZNF529, BCLAF3, CALN1, DCHS2, CCNB1IP1, COBL, DPP8, PLPP2, PTGES3, MCTS1, KCNJ10, MFSD11,
NR1I2, RAB5B, CHGA, RAB33A, EID2, LENG8, TNFSF13B, TAS2R45, STYX, F3, ZNF222, ERCC2, SLC39A1, PCSK9, TMPRSS4, HLA-DRB3, C1RL, CHST12, ZFP36L1, EIF2D, RHAG, SSX7, SSBP2, MSH2, INSM1,
FUT8, DMAP1, SNX29, NECTIN4, ADRB3, AKR1B1, NR2F6, MTMR1, GABPB1, GLUL, TLX1, NTRK1, PCSK4, ANTXR2, KCNN1, ANAPC2, GGTLC1, WEE1, ALG1, CETP, DDOST, UBL7, COL7A1, KCNA1, SLC25A23,
TIRAP, ETV1, RNF145, PRCC, TRPM5, PSIP1, PLK4, UBAC2, LILRB1, INHBA, H2BC11, GLE1, ACTR3B, GRIA2, ESX1, HMSD, IRS2, KDR, IL36A, P2RY6, NCOR1, MOB3A, BCORL1, BBOX1, SLAMF1,
RAB31, AGTR1, ZNF621, CNGA1, MTHFD2, SPRED2, ATF6, RARS2, MAP3K14, PGM3, CYP26B1, TRIM13, MEF2A, SLC6A8, SLC26A3, MTHFD1L, RHOB, GNAI2, TASP1, RBP4, GMPS, ACACA, EHMT2, SSX6P, NME1,
BAG4, GARS1, HNRNPH1, SLC16A5, TNFRSF17, SCN2A, ORM1, DNAJC6, MORF4L1, NOS2, OR2B2, RETSAT, HPS6, PRDM7, NSD2, RNASE4, H2BW2, ADPGK, BHLHE22, ACO1, ZSCAN5A, BRPF3, PIP5K1C, TAS2R14, PPP1R3F,
TMC7, AMY2A, PDIK1L, SLC5A9, SREBF2, BHMT2, ABCD2, GATA6, TPO, FGF3, PEBP1, TSPO, TMPRSS11B, GTPBP4, FBXO9, INHBB, WDR18, CEBPZ, ELAVL2, SGPP1, SRSF4, EFCAB11, CTPS2, NME7, NT5M,
KHDRBS2, GPR107, MED16, CPQ, OR1N2, SRP9, CYP2R1, LSM1, MYO3B, KCNJ8, LTB, S100A7A, ARID4A, BMP6, DRG2, ST6GALNAC6, SERPINB8, HSD17B14, PLD2, RIPK1, HESX1, HSD17B2, CD209, DEGS2, SRGAP2,
NTRK3, COX7C, PDSS1, RNF24, HNRNPAB, AGTRAP, INPP5F, ULBP3, SLC27A5, ST13P4, NEFL, CALML4, ILF2, IDH2, SULT4A1, GH2, FZD3, PDE6B, SLC30A7, SLC10A1, SERPINA12, SMPD1, PRF1, DDHD2, MATR3,
CDO1, IDH3G, MYL7, PLCD3, ZP2, RNF138, RGR, CD99, MNX1, RCN2, IL21, CD96, RNF20, CHFR, SSX2B, MAPKAPK2, BTK, FNDC3B, KCNIP4, UGT1A1, SSX2, PKN1, RPN1, ECEL1, NES,
CHST10, SSX3, ADAM17, H4C16, PDE7B, PLCB2, NCR1, CXCL16, MDH1B, TRPV5, ZBTB26, TMED3, EIF2AK3, TNFSF11, TFDP2, CSNK1G3, MYBPH, EFHB, ATG4B, EXOSC2, OPN5, ACOX3, SENP3

Decreased fitness (344):
TRPV6, NEK11, RREB1, SERHL, BCCIP, IKBKG, SLC6A7, COX11, TFAP2A, CDC25B, GSC, MIS18BP1, CDK13, DPEP2, BCS1L, IRAK4, CDC37, RANBP2, B4GALNT4, ACAD9, YME1L1, SMARCE1, HS3ST5, MSMO1, SF3B3,
USP10, BPTF, H3C1, KATNB1, CCNA2, RING1, FBXO17, SLC2A5, SFPQ, ATXN3, DHX30, TOP2A, MYBL2, PEX12, GNAQ, GPR78, IQGAP1, TFAP2C, BMP2, POT1, SUZ12, TRPC3, TOPBP1, BRCA1, ZFP64,
POM121C, LRPPRC, SPDEF, RBM47, GCLM, XAB2, SUPV3L1, WNK1, COX4I1, SLC7A5, KDM1A, SMARCA5, RPS3, MERTK, ISY1, PTPRF, MIB1, CHUK, LZIC, TOP1, FKBP1A, ERBB3, RAB6B, TBC1D8, PPIL1,
ADSL, ISY1-RAB43, ERBIN, PRSS2, NDUFA5, CDK4, COQ8A, POM121, CCND1, ZNF600, APEX1, ZNF721, PNPT1, RPS27A, FOXA1, ABLIM1, RFC1, ATP8A2, CDC5L, ZNF329, EWSR1, MAST2, NUP98, SRSF7, BMAL1,
KDM3B, PEX5, COPB2, RBBP6, MED12, RNF7, COMT, FAF2, ABLIM3, AK1, OIP5, TSG101, SLC22A13, NDUFS1, FPGS, SPEN, SLC6A16, TBC1D25, ATP5MF-PTCD1, PRPF38B, COQ3, G3BP2, DNM2, RPSAP9, RPA2,
KCNK4, GZMM, CABLES1, ELAC2, PRP4K, PPP1R16B, MRGPRF, HCCS, ARPC1A, RARRES1, NUP93, MTOR, ZRANB1, ACVRL1, PIK3CA, PITRM1, ZNF322, U2AF1, SNRNP200, RPSA, RAB7A, LIG1, CPSF3, SLC26A11, PGAM1,
TAS1R1, ICMT, GAK, ZNF711, CNOT4, DMRT3, ASMTL, FOXM1, RPSA2, NSF, OXCT1, LIG4, PBX1, CAMK2G, ZC3H13, RPL32, PSMD2, CUL5, CAPZB, GALK2, MCM2, KRAS, RAPGEFL1, PRKACG, SDHD,
CAPN2, PPP1R15B, EVX1, SF3A3, ANKFY1, SF3B1, PGD, SRRM2, NDUFA10, CTDNEP1, KARS1, TIMP3, PHAX, CDK2, PAPPA2, HSD17B1, CLN8, IREB2, ACSS1, ZNF436, SNX1, TRIM50, HSF1, PAPOLA, ADHFE1,
HADHB, DNA2, ZNF702P, SEC13, UQCRC1, KRT73, TBP, PFN1, RRN3, COPZ1, TUBB2A, PPWD1, TAMALIN, IGBP1P1, NDUFB4, PRPF8, CDK11B, MKRN3, MDK, DPF2, ZNF160, ZNF248, ZNF148, NEDD4, ISX,
POU4F3, CHD5, MYBL1, RPS29, SLC3A2, BCR, EPB41, MMP25, UBE3A, ATP5PO, BATF2, CCDC71, RPS13, UCHL3, GRHL2, RAX2, TXNL4A, EEF1A1, MTNR1B, SBNO1, THADA, LMO7, FOXA3, ITGA6, UBQLNL,
DDX19B, DSCAML1, ACSM1, ACTB, POLR2E, CSNK1A1, AURKB, USP39, DIDO1, IGBP1, ARF4, PPIL4, LOC100508408, FBXO15, ZZEF1, AKAP9, UBQLN4, JAK3, E2F1, ZNF143, UBE2H, DEFA3, SYT13, BAG1, DNAJB12,
OGDH, RPS6, AMDHD2, OR2L3, TMED7-TICAM2, PIGR, AGA, TSN, YBX1, FUT6, MNAT1, SLC9A2, DDX47, POLG2, MAPK14, HS6ST1, ANP32E, AKR1E2, MLLT1, PCDHA11, ZFAND3, RHEB, RGL4, RRM1, CENPA,
ZC3H18, TSC22D2, UTP4, G3BP1, ZNF433, MDM4, SMARCB1, IRX5, ZNF805, NDUFB8, TFAP2E, MICAL3, SIRT5, UBA2, SF3B2, EIF3H, TICAM2, POLN, AMD1, ANXA8L1, RPS17, HAAO, ZFX, GPR174, IRX6,
BMP8A, RBM17, EDF1, PSMB3, UBE2L3, BACH2, GPR27, GJB1, PTCH1, DDAH1, PDCD6IP, PCDHB5, MED1, KIF20A, STX4, NME4, TLR4, ZCCHC3, CIAO1

Gene list: HCC2218
disease: primary ductal carcinoma (Cell Line Ontology, CLO_0003652)
